# phosphatidylinositol-3,5-bisphosphate phosphatase activity (GO:0106018)

Organism: Homo sapiens
Source: miEAA, GO Annotations indirect mature

microRNAs (51):
hsa-miR-548ax, hsa-miR-548aq-5p, hsa-miR-19a-3p, hsa-miR-548b-5p, hsa-miR-943, hsa-miR-3136-5p, hsa-miR-7113-3p, hsa-miR-190b-5p, hsa-miR-124-3p, hsa-miR-4513, hsa-miR-548w, hsa-miR-548n, hsa-miR-548ap-5p, hsa-miR-548f-5p, hsa-miR-1306-5p, hsa-miR-6752-3p, hsa-miR-548h-5p, hsa-miR-6857-3p, hsa-miR-548am-5p, hsa-miR-548aj-5p, hsa-miR-19b-3p, hsa-miR-548as-5p, hsa-miR-548q, hsa-miR-888-3p, hsa-miR-548j-5p,
hsa-miR-548bb-5p, hsa-miR-548y, hsa-miR-6855-3p, hsa-miR-548ar-5p, hsa-miR-1468-3p, hsa-miR-548a-5p, hsa-miR-15b-5p, hsa-miR-548o-5p, hsa-miR-548ad-5p, hsa-miR-548g-5p, hsa-miR-548au-5p, hsa-miR-548ae-5p, hsa-miR-548ay-5p, hsa-miR-548ak, hsa-miR-548aw, hsa-miR-548x-5p, hsa-miR-548d-5p, hsa-miR-559, hsa-miR-302f, hsa-miR-548c-5p, hsa-miR-548i, hsa-miR-4439, hsa-miR-3611, hsa-miR-548ab, hsa-miR-6730-3p,
hsa-miR-5189-3p
